Organism: Homo sapiens
Source: Human Phenotype Ontology gene annotations

Genes with this phenotype in their diseases (1):
- APRT (adenine phosphoribosyltransferase): adenine phosphoribosyltransferase deficiency (OMIM:614723, 1/1)

Phenotype: 2,8-dihydroxyadenine crystalluria
The presence of 2,8-dihydroxyadenine crystals in the urine. The crystals appear as round, yellow-brown crystals.
Identifier: HP:0034279
Synonyms: 2,8-dihydroxyadenine urinary crystals
Parent terms: is a Crystalluria
